Organism: Candida parapsilosis CDC317
Source: Gene Ontology annotations
Aspect: molecular function
Evidence codes: IEA electronic annotation

Genes annotated directly (1):
- NUC1: enables, IEA

Further genes annotated to more specific terms (2):
DNA2, RAD1

GO term: single-stranded DNA endonuclease activity
Catalysis of the hydrolysis of ester linkages within a single-stranded deoxyribonucleic acid molecule by creating internal breaks.
Identifier: GO:0000014
Synonyms: single-stranded DNA endodeoxyribonuclease activity
Parent terms: is a DNA endonuclease activity; is a hydrolase activity, acting on ester bonds
Child terms with annotated genes: 3' overhang single-stranded DNA endonuclease activity (1); 5' overhang single-stranded DNA endonuclease activity (1)
